manganese ion transport
Escherichia coli K-12, Gene Ontology annotations

The directed movement of manganese (Mn) ions into, out of or within a cell, or between cells, by means of some agent such as a transporter or pore.

Identifier: GO:0006828
Parent terms: is a transition metal ion transport
Child terms with annotated genes: manganese ion transmembrane transport (2)
Aspect: biological process
Evidence codes: IBA biological aspect of ancestor; IMP mutant phenotype

Genes annotated directly (1):
- mntH (Mn(2(+)):H(+) symporter): acts upstream of or within, IMP PMID:15641799 | involved in, IBA

Further genes annotated to more specific terms (1):
- mntP (Mn(2(+)) exporter)
